# KIAA1841

Organism: Homo sapiens
Source: miEAA, NPInter mature

microRNAs (5):
hsa-miR-1224-3p hsa-miR-299-3p hsa-miR-876-5p hsa-miR-3167 hsa-miR-542-3p
